Organism: Homo sapiens
Source: Enrichr library GTEx Tissues V8 2023
Set type: genes expressed above or below average in a tissue or tissue sample
Resource: https://gtexportal.org/home/

Up-regulated or higher (100):
- MYH10 (myosin heavy chain 10)
- ANO1 (anoctamin 1)
- FIBIN (fin bud initiation factor homolog)
- SMOC2 (SPARC related modular calcium binding 2)
- ASPN (asporin)
- FILIP1L (filamin A interacting protein 1 like)
- SEMA3D (semaphorin 3D)
- HAPLN1 (hyaluronan and proteoglycan link protein 1)
- SLC41A2 (solute carrier family 41 member 2)
- THRB (thyroid hormone receptor beta)
- CPXM2 (carboxypeptidase X, M14 family member 2)
- MMP23B (matrix metallopeptidase 23B)
- GLT8D2 (glycosyltransferase 8 domain containing 2)
- PID1 (phosphotyrosine interaction domain containing 1)
- ADRA1B (adrenoceptor alpha 1B)
- ADAMTSL3 (ADAMTS like 3)
- CNTN4 (contactin 4)
- NPR1 (natriuretic peptide receptor 1)
- COL14A1 (collagen type XIV alpha 1 chain)
- ACKR4 (atypical chemokine receptor 4)
- LTBP1 (latent transforming growth factor beta binding protein 1)
- WWP2 (WW domain containing E3 ubiquitin protein ligase 2)
- COL21A1 (collagen type XXI alpha 1 chain)
- VCAN (versican)
- PRDM6 (PR/SET domain 6)
- CRISPLD1 (cysteine rich secretory protein LCCL domain containing 1)
- ITGA11 (integrin subunit alpha 11)
- ADRA2C (adrenoceptor alpha 2C)
- GEM (GTP binding protein overexpressed in skeletal muscle)
- ADRA1D (adrenoceptor alpha 1D)
- LTBP2 (latent transforming growth factor beta binding protein 2)
- GDF7 (growth differentiation factor 7)
- OGN (osteoglycin)
- NXPH3 (neurexophilin 3)
- SLC16A4 (solute carrier family 16 member 4)
- KLHL42 (kelch like family member 42)
- CD151 (CD151 molecule (Raph blood group))
- PDE5A (phosphodiesterase 5A)
- PCDHB11 (protocadherin beta 11)
- MEGF6 (multiple EGF like domains 6)
- ERG (ETS transcription factor ERG)
- FOXC1 (forkhead box C1)
- HMCN1 (hemicentin 1)
- PLS3 (plastin 3)
- BGN (biglycan)
- MYOCD (myocardin)
- MTUS2 (microtubule associated scaffold protein 2)
- MFAP4 (microfibril associated protein 4)
- SCUBE3 (signal peptide, CUB domain and EGF like domain containing 3)
- PTGIS (prostaglandin I2 synthase)
- PCDH7 (protocadherin 7)
- SHROOM3 (shroom family member 3)
- KANK1 (KN motif and ankyrin repeat domains 1)
- MYH9 (myosin heavy chain 9)
- PTGIR (prostaglandin I2 receptor)
- SPARCL1 (SPARC like 1)
- ELN (elastin)
- ITGA8 (integrin subunit alpha 8)
- TPH1 (tryptophan hydroxylase 1)
- SUSD5 (sushi domain containing 5)
- NTN1 (netrin 1)
- EXT1 (exostosin glycosyltransferase 1)
- EFEMP1 (EGF-like fibulin extracellular matrix protein 1)
- PRKG1 (protein kinase cGMP-dependent 1)
- LTBP3 (latent transforming growth factor beta binding protein 3)
- GABRR1 (gamma-aminobutyric acid type A receptor subunit rho1)
- MRAP2 (melanocortin 2 receptor accessory protein 2)
- ZNF385D (zinc finger protein 385D)
- FBLN5 (fibulin 5)
- PLD5 (phospholipase D family member 5)
- MFGE8 (milk fat globule EGF and factor V/VIII domain containing)
- AQP1 (aquaporin 1 (Colton blood group))
- ANKH (ANKH inorganic pyrophosphate transport regulator)
- CYTL1 (cytokine like 1)
- LGR6 (leucine rich repeat containing G protein-coupled receptor 6)
- MAN2B2 (mannosidase alpha class 2B member 2)
- C1QTNF2 (C1q and TNF related 2)
- ITGA10 (integrin subunit alpha 10)
- PRSS35 (serine protease 35)
- KCNK17 (potassium two pore domain channel subfamily K member 17)
- OMD (osteomodulin)
- PKD2 (polycystin 2, transient receptor potential cation channel)
- IL31RA (interleukin 31 receptor A)
- ST6GAL2 (ST6 beta-galactoside alpha-2,6-sialyltransferase 2)
- GLIPR1 (GLI pathogenesis related 1)
- LIMS4 (LIM zinc finger domain containing 4)
- LDOC1 (LDOC1 regulator of NFKB signaling)
- IGFBP7 (insulin like growth factor binding protein 7)
- SFRP1 (secreted frizzled related protein 1)
- MGP (matrix Gla protein)
- SOD3 (superoxide dismutase 3)
- SLC22A3 (solute carrier family 22 member 3)
- FMO4 (flavin containing dimethylaniline monoxygenase 4)
- ITGA9 (integrin subunit alpha 9)
- FGL2 (fibrinogen like 2)
- PRDM16 (PR/SET domain 16)
- OSR1 (odd-skipped related transcription factor 1)
- PXDC1 (PX domain containing 1)
- FBLIM1 (filamin binding LIM protein 1)
- LOXL1 (lysyl oxidase like 1)

Gene list: Artery - Aorta Female 20-29
